Sarcoma_Missiaglia10_176genes
Homo sapiens, GeneSigDB

Supplementary Table 6: Probesets whose expression negatively correlates with miR-206 level within fusion negative tumors

Tissue: Sarcoma
Study organism: Human
Platform: affy_U133Plus2
Source paper: PMID 20502458, TableS6a1

Genes (125):
- GP1BA (glycoprotein Ib platelet subunit alpha)
- FCRL5 (Fc receptor like 5)
- CCDC126 (coiled-coil domain containing 126)
- KMO (kynurenine 3-monooxygenase)
- BCAS4 (breast carcinoma amplified sequence 4)
- FCRL3 (Fc receptor like 3)
- LRRC4 (leucine rich repeat containing 4)
- PASK (PAS domain containing serine/threonine kinase)
- CSK (C-terminal Src kinase)
- IKZF1 (IKAROS family zinc finger 1)
- RFX5 (regulatory factor X5)
- ANXA2R (annexin A2 receptor)
- FCRL1 (Fc receptor like 1)
- ANKRD36B (ankyrin repeat domain 36B)
- RCSD1 (RCSD domain containing 1)
- ACAP1 (ArfGAP with coiled-coil, ankyrin repeat and PH domains 1)
- FCER2 (Fc epsilon receptor II)
- CR2 (complement C3d receptor 2)
- HIPK4 (homeodomain interacting protein kinase 4)
- PNOC (prepronociceptin)
- HVCN1 (hydrogen voltage gated channel 1)
- MYO1G (myosin IG)
- CD19 (CD19 molecule)
- AL132986.1
- PRKD2 (protein kinase D2)
- PAX5 (paired box 5)
- SLAMF1 (signaling lymphocytic activation molecule family member 1)
- CLEC4M (C-type lectin domain family 4 member M)
- DOCK8 (dedicator of cytokinesis 8)
- RBP5 (retinol binding protein 5)
- FCAMR (Fc alpha and mu receptor)
- ZNF800 (zinc finger protein 800)
- FCHO1 (FCH and mu domain containing endocytic adaptor 1)
- PSIP1 (PC4 and SRSF1 interacting protein 1)
- NEIL1 (nei like DNA glycosylase 1)
- ANP32B (acidic nuclear phosphoprotein 32 family member B)
- PTPRCAP (protein tyrosine phosphatase receptor type C associated protein)
- CXCR5 (C-X-C motif chemokine receptor 5)
- PTK2B (protein tyrosine kinase 2 beta)
- IRF4 (interferon regulatory factor 4)
- CASP2 (caspase 2)
- AICDA (activation induced cytidine deaminase)
- ITGB7 (integrin subunit beta 7)
- RP11-664D1.1
- SERINC4 (serine incorporator 4)
- SLC1A2 (solute carrier family 1 member 2)
- LY9 (lymphocyte antigen 9)
- MS4A1 (membrane spanning 4-domains A1)
- NLRP1 (NLR family pyrin domain containing 1)
- SNX29P1 (sorting nexin 29 pseudogene 1)
- IGHG1 (immunoglobulin heavy constant gamma 1 (G1m marker))
- SNX22 (sorting nexin 22)
- DEF6 (DEF6 guanine nucleotide exchange factor)
- TCL1A (TCL1 family AKT coactivator A)
- FCRL2 (Fc receptor like 2)
- CLEC2D (C-type lectin domain family 2 member D)
- RASAL3 (RAS protein activator like 3)
- RP11-645C24.1
- RP11-330H6.5
- TXK (TXK tyrosine kinase)
- GMDS (GDP-mannose 4,6-dehydratase)
- CARD8 (caspase recruitment domain family member 8)
- CLECL1 (C-type lectin like 1)
- IRAG2 (inositol 1,4,5-triphosphate receptor associated 2)
- BANK1 (B cell scaffold protein with ankyrin repeats 1)
- BLK (BLK proto-oncogene, Src family tyrosine kinase)
- SUSD3 (sushi domain containing 3)
- P2RY10 (P2Y receptor family member 10)
- IL16 (interleukin 16)
- CD79A (CD79a molecule)
- ATP2A3 (ATPase sarcoplasmic/endoplasmic reticulum Ca2+ transporting 3)
- RGS13 (regulator of G protein signaling 13)
- STAP1 (signal transducing adaptor family member 1)
- SERPINA9 (serpin family A member 9)
- TBC1D10C (TBC1 domain family member 10C)
- MOB3A (MOB kinase activator 3A)
- INPP5D (inositol polyphosphate-5-phosphatase D)
- SIT1 (signaling threshold regulating transmembrane adaptor 1)
- LAT (linker for activation of T cells)
- SAILR (survival associated immune regulatory RNA)
- LRRK1 (leucine rich repeat kinase 1)
- BTLA (B and T lymphocyte associated)
- IKZF3 (IKAROS family zinc finger 3)
- ZBTB25 (zinc finger and BTB domain containing 25)
- SIRPG (signal regulatory protein gamma)
- ZBTB1 (zinc finger and BTB domain containing 1)
- BTN3A1 (butyrophilin subfamily 3 member A1)
- PIK3CD (phosphatidylinositol-4,5-bisphosphate 3-kinase catalytic subunit delta)
- SERPINA5 (serpin family A member 5)
- LILRA4 (leukocyte immunoglobulin like receptor A4)
- CD22 (CD22 molecule)
- MIR142 (microRNA 142)
- KCNQ5 (potassium voltage-gated channel subfamily Q member 5)
- NIBAN3 (niban apoptosis regulator 3)
- CD79B (CD79b molecule)
- UHRF2 (ubiquitin like with PHD and ring finger domains 2)
- LTB (lymphotoxin beta)
- ANO9 (anoctamin 9)
- RELT (RELT TNF receptor)
- PLA2G2D (phospholipase A2 group IID)
- TMED8 (transmembrane p24 trafficking protein family member 8)
- SCGB3A1 (secretoglobin family 3A member 1)
- TIMD4 (T cell immunoglobulin and mucin domain containing 4)
- SKAP1 (src kinase associated phosphoprotein 1)
- AC016525.1
- TRAF3 (TNF receptor associated factor 3)
- RN7SK (RNA component of 7SK nuclear ribonucleoprotein)
- GRK6 (G protein-coupled receptor kinase 6)
- TLR10 (toll like receptor 10)
- PSD4 (pleckstrin and Sec7 domain containing 4)
- PARVG (parvin gamma)
- TNFRSF9 (TNF receptor superfamily member 9)
- IGHA1 (immunoglobulin heavy constant alpha 1)
- VPREB3 (V-set pre-B cell surrogate light chain 3)
- ZNF318 (zinc finger protein 318)
- IGHD (immunoglobulin heavy constant delta)
- STRBP (spermatid perinuclear RNA binding protein)
- RP11-343J24.1
- CR1 (complement C3b/C4b receptor 1 (Knops blood group))
- PITPNC1 (phosphatidylinositol transfer protein cytoplasmic 1)
- FAM30A (family with sequence similarity 30 member A)
- AL844908.5
- CCR6 (C-C motif chemokine receptor 6)
- SPIB (Spi-B transcription factor)
- MAP4K1 (mitogen-activated protein kinase kinase kinase kinase 1)
